Organism: Homo sapiens
Source: ChEA3 tissue library, muscle
Content: genes co-expressed with the factor in samples of this tissue

Co-expressed genes (300):
AP5Z1, WIPI2, CHMP1A, SLC39A13, NCDN, IKBKG, SCAMP4, TRMT61A, SDF4, CLCN7, PIP5K1C, TPD52L2, SLC35H1, WIZ, ZC3H7B, NDOR1, SYDE1, SIRT6, ATF6B, ZDHHC8, TFE3, RBCK1, SLC75A1, GAS2L1, MGAT1,
GNA12, TMEM115, TBC1D9B, RING1, AP2A1, OTUD5, MED15, CYBC1, SNX8, SUPT5H, CD151, RAB35, FHIP2B, HPS1, MGAT4B, SLC38A10, GPR137, ARSA, NUCB1, TRAPPC14, BAX, APC2, DGKQ, SNAPC2, RPS6KA4,
HNRNPUL2-BSCL2, RAB11FIP5, SCAF1, CYB5R3, CANT1, RHBDF1, CSNK1D, RNH1, SIRT7, SLC35C1, ARHGDIA, FKBP8, GRN, SLC38A12, PPP1R12C, POLR2E, TATDN2, TRAF7, CORO1B, PPP6R1, GRINA, CNP, ARHGEF1, SLC35B2, NADK,
FBXL6, PHETA1, ZYX, SGSH, ZNF598, SHKBP1, CHPF2, LMF2, YKT6, LZTR1, AP3D1, EFEMP2, CLBA1, STK11IP, NCLN, MINK1, INF2, SNAPC4, GNL1, DCTN1, RPUSD1, ABC13-48559800H2.1, HDAC7, CLSTN1, CEP170B,
ZNF513, GNB2, GMEB2, PCNX3, SLC10A3, CAPN1, STX10, CTIF, NSMF, TMEM214, ATP13A1, TADA3, MAPK11, POFUT2, CSNK1G2, ASB6, GIPC1, CD81, RIC8A, VPS9D1, LRP10, FAAP100, MAPK7, SSH3, SCAMP2,
PLBD2, YIPF3, TRIM26, HM13, MXD4, OGFR, CFAP184, IP6K1, FAAP20, GNAI2, C19orf25, PHLDA3, CTDP1, TRIP6, PLXNB2, GLI4, DNAJC5, DDA1, GALNS, SKIC2, FBRS, MFSD12, PLPPR2, ATG13, FCHSD1,
SLC66A1, NDST1, PI4K2A, MARVELD1, ANAPC2, PRKCSH, CDC42EP1, AMDHD2, EHD2, ABL1, PKN1, CSK, C1orf159, EGLN2, PLXNA3, TMEM256-PLSCR3, ARHGAP23, SLC45A1, SLC39A7, CDIPT, RAB5C, NUMBL, MYO1C, SLC52A2, RANBP3,
ZMIZ2, CDK9, IMPDH1, GBA1, PLOD3, NACC1, RMDN3, ATG4B, PNKP, RP11-1166P10.1, RELA, UPF1, MAPK3, CNOT12, IQCE, ARFGAP1, NAGLU, SNX17, U2AF2, GATD1, CIC, TECPR1, PIGT, GPSM1, ABCB8,
SORBS3, TMEM222, FAM174C, ZNF408, TRIM46, MAN1B1, MTX1LP, PTMS, MAN2B1, WFS1, SH3GL1, RUSF1, MED22, BORCS8-MEF2B, DAP, AP2M1, MAN2B2, NAGPA, TEKTIP1, GMPPA, AP4M1, ADISSP, ATXN7L3, B3GAT3, BCL2L2,
LRFN4, SLC9A1, CCDC137, UBE2J2, PIEZO1, PIGQ, B4GALT2, SEC61A1, KDELR1, TNFRSF1A, ALG1, NPDC1, G6PD, MLLT1, SMG9, RAB11B, KLF16, CDR2L, TMEM198, R3HDM4, RHOG, MAP1S, TPRA1, UBTD1, LTBP3,
NPR2, TAF6, TNPO2, SPHK2, CTTN, CFAP410, FBXL9P, IDUA, RP11-989E6.13, PEPD, GJD3, TSPAN4, SLC4A2, KLHL17, TRADD, JOSD2, TMED9, FAM53A, LMF1, TMEM184B, MYO9B, SART1, METRNL, HIRA, TEX261,
ADCK5, GFUS, PML, GPR107, ATN1, C11orf24, ZDHHC18, RUSC1, CLPTM1, HMG20B, ITPA, ENTREP3, LZTS2, UBE2Z, CERCAM, PLXNB1, RBM42, ZNF446, SLC1A5, TSSK6, OSBPL5, SHC1, DXO, TEPSIN, NLGN2

Transcription factor: ZNF707 (zinc finger protein 707)
